# Trna methyltransferases (TRNAMT)

Organism: Drosophila melanogaster
Source: FlyBase gene groups

Members (22):
CG32281, Mettl2, Trmt61, Trm7-34, CG14618, Trm7-32, CG3808, CG17807, CG18853, CG11109, Mt2, CG12822, CG18596, CG4045, CG9386, rswl, CG18048, CG34195, CG1074, Trm1, fid, Nsun2

Identifier: FBgg0001146
Parent terms: subgroup of Rna methyltransferases (RNAMT)
